# BB30-HNC

Organism: Homo sapiens
Source: Harmonizome dataset COSMIC Cell Line Gene CNV Profiles
Set type: cell line
Association: gene-cell line associations by copy number variation of gene across cell lines
Measurement: copy number variation by microarray

Low copy number (1):
- LOC285692
